Toll Like Receptor 3 (TLR3) Cascade
Homo sapiens, miEAA, miRPathDB Reactome mature

microRNAs (50):
hsa-let-7f-2-3p, hsa-miR-106a-5p, hsa-miR-1178-3p, hsa-miR-1185-1-3p, hsa-miR-125a-5p, hsa-miR-130a-3p, hsa-miR-146a-5p, hsa-miR-146b-5p, hsa-miR-15a-5p, hsa-miR-15b-5p, hsa-miR-185-5p, hsa-miR-195-5p, hsa-miR-200b-3p, hsa-miR-200c-3p, hsa-miR-2054, hsa-miR-21-5p, hsa-miR-2114-5p, hsa-miR-214-3p, hsa-miR-301a-3p, hsa-miR-301b-3p, hsa-miR-302b-5p, hsa-miR-302d-5p, hsa-miR-3134, hsa-miR-3152-3p, hsa-miR-34a-5p,
hsa-miR-3666, hsa-miR-429, hsa-miR-4295, hsa-miR-4509, hsa-miR-451a, hsa-miR-454-3p, hsa-miR-4744, hsa-miR-493-3p, hsa-miR-5696, hsa-miR-579-3p, hsa-miR-584-5p, hsa-miR-624-5p, hsa-miR-6510-5p, hsa-miR-653-5p, hsa-miR-664b-3p, hsa-miR-668-3p, hsa-miR-6716-5p, hsa-miR-6731-5p, hsa-miR-6756-5p, hsa-miR-6760-5p, hsa-miR-6766-5p, hsa-miR-6853-5p, hsa-miR-8085, hsa-miR-892b, hsa-miR-9-3p
